Organism: Rattus norvegicus
Source: Gene Ontology annotations
Aspect: biological process
Evidence codes: IEA electronic annotation; ISO sequence orthology

Genes annotated directly (1):
- Angel2 (angel homolog 2): involved in, IEA; ISO

GO term: negative regulation of tRNA processing
Any process that stops, prevents, or reduces the frequency, rate or extent of tRNA processing.
Identifier: GO:2000236
Synonyms: negative regulation of tRNA maturation
Parent terms: is a negative regulation of gene expression; is a negative regulation of tRNA metabolic process; is a regulation of tRNA processing
Regulates: negatively regulates tRNA processing
